vacuolar sorting signal receptor activity
Schizosaccharomyces pombe, Gene Ontology annotations

Binding to a vacuolar sorting signal, a specific peptide sequence that acts as a signal to localize the protein within the vacuole.

Identifier: GO:0010209
Parent terms: is a cargo receptor activity
Aspect: molecular function
Evidence codes: ISO sequence orthology

Genes annotated directly (1):
- vps10 (vacuolar protein sorting receptor vps10): enables, ISO
